# Histiocytic Sarcoma

Organism: Homo sapiens
Source: Harmonizome dataset DisGeNET Gene-Disease Associations
Set type: disease
Association: gene-disease associations curated from genetic association studies
Measurement: genetic association by data aggregation from genome-wide association and other genetic association studies

Genes (66):
- ADA (adenosine deaminase)
- ANXA5 (annexin A5)
- BCL2 (BCL2 apoptosis regulator)
- BCL6 (BCL6 transcription repressor)
- BRAF (B-Raf proto-oncogene, serine/threonine kinase)
- BTK (Bruton tyrosine kinase)
- CASP3 (caspase 3)
- CBL (Cbl proto-oncogene)
- CCT4 (chaperonin containing TCP1 subunit 4)
- CD14 (CD14 molecule)
- CD163 (CD163 molecule)
- CD19 (CD19 molecule)
- CD68 (CD68 molecule)
- CDK4 (cyclin dependent kinase 4)
- CDKN2A (cyclin dependent kinase inhibitor 2A)
- CXCL8 (C-X-C motif chemokine ligand 8)
- DCK (deoxycytidine kinase)
- E4F1 (E4F transcription factor 1)
- EIF2A (eukaryotic translation initiation factor 2A)
- EP300 (EP300 lysine acetyltransferase)
- ETV3 (ETS variant transcription factor 3)
- GUCA1B (guanylate cyclase activator 1B)
- HDAC9 (histone deacetylase 9)
- HNMT (histamine N-methyltransferase)
- HRAS (HRas proto-oncogene, GTPase)
- HSPA4 (heat shock protein family A (Hsp70) member 4)
- HSPA8 (heat shock protein family A (Hsp70) member 8)
- IFNB1 (interferon beta 1)
- IGH (immunoglobulin heavy locus)
- IGK (immunoglobulin kappa locus)
- IL1B (interleukin 1 beta)
- ITGAM (integrin subunit alpha M)
- KMT2B (lysine methyltransferase 2B)
- KMT2D (lysine methyltransferase 2D)
- KRAS (KRas proto-oncogene, GTPase)
- LIF (LIF interleukin 6 family cytokine)
- LMNB1 (lamin B1)
- LYZ (lysozyme)
- MAP2K1 (mitogen-activated protein kinase kinase 1)
- MAP2K7 (mitogen-activated protein kinase kinase 7)
- MAP3K1 (mitogen-activated protein kinase kinase kinase 1)
- MET (MET proto-oncogene, receptor tyrosine kinase)
- NCAM1 (neural cell adhesion molecule 1)
- NCOA2 (nuclear receptor coactivator 2)
- NDRG2 (NDRG family member 2)
- NLRX1 (NLR family member X1)
- NR3C1 (nuclear receptor subfamily 3 group C member 1)
- PAX8 (paired box 8)
- PIK3CA (phosphatidylinositol-4,5-bisphosphate 3-kinase catalytic subunit alpha)
- PIK3CB (phosphatidylinositol-4,5-bisphosphate 3-kinase catalytic subunit beta)
- PIK3CD (phosphatidylinositol-4,5-bisphosphate 3-kinase catalytic subunit delta)
- PIK3CG (phosphatidylinositol-4,5-bisphosphate 3-kinase catalytic subunit gamma)
- PLG (plasminogen)
- POU2F2 (POU class 2 homeobox 2)
- PTEN (phosphatase and tensin homolog)
- PTPN11 (protein tyrosine phosphatase non-receptor type 11)
- PTPRC (protein tyrosine phosphatase receptor type C)
- RARA (retinoic acid receptor alpha)
- RNASEL (ribonuclease L)
- SERPINB2 (serpin family B member 2)
- SLC22A2 (solute carrier family 22 member 2)
- SOD2 (superoxide dismutase 2)
- TNF (tumor necrosis factor)
- TPX2 (TPX2 microtubule nucleation factor)
- VIM (vimentin)
- ZBTB46 (zinc finger and BTB domain containing 46)

Link: https://www.disgenet.org/browser/0/1/0/C0334663
